Organism: Homo sapiens
Source: Enrichr library GeDiPNet 2023
Set type: genes associated with a disease
Resource: http://gedipnet.bicnirrh.res.in/

Genes (10):
SLC22A3 TNF PPA2 IL6 SLC2A10 CRP SLC22A4 SLC22A5 ABCD1 GPX4

Gene list: Myocarditis
